microRNA set: protein heterodimerization activity
Species: Mus musculus
Database: miEAA, miRPathDB GO Molecular function mature

microRNAs (11):
mmu-miR-151-5p, mmu-miR-486a-5p, mmu-miR-486b-5p, mmu-miR-409-3p, mmu-miR-3058-5p, mmu-miR-1968-5p, mmu-miR-335-5p, mmu-miR-378b, mmu-miR-328-3p, mmu-miR-673-3p, mmu-miR-3074-1-3p
